# Mucopolysaccharidosis VI

Organism: Homo sapiens
Source: DisGeNET, all sources
Class: Disease or Syndrome

Score 0.3 or more (1):
ARSB

Score 0.1 to 0.3 (2):
- ADAMTS5 (ADAM metallopeptidase with thrombospondin type 1 motif 5)
- GUSB (glucuronidase beta)

Score below 0.1, mostly text-mined (8):
- ALAS2 (5'-aminolevulinate synthase 2)
- IDS (iduronate 2-sulfatase)
- ACP2 (acid phosphatase 2, lysosomal)
- ACP5 (acid phosphatase 5, tartrate resistant)
- ARSA (arylsulfatase A)
- CD1D (CD1d molecule)
- CD34 (CD34 molecule)
- PGRMC1 (progesterone receptor membrane component 1)

UMLS: C0026709
